Organism: Homo sapiens
Source: Harmonizome dataset Reactome Pathways 2024
Set type: pathway
Association: protein-pathway associations from curated pathways
Measurement: association by literature curation

Genes (33):
NEU4 ST6GALNAC6 NPL NANP ST3GAL6 ST6GAL1 ST3GAL4 ST6GALNAC1 CTSA CMAS SLC35A1 ST6GALNAC3 ST6GAL2 ST8SIA2 GNE GLB1 ST3GAL5 NEU3 ST6GALNAC2 ST3GAL3 ST6GALNAC5 ST8SIA4 ST8SIA3 NANS ST8SIA1
NEU1 ST3GAL2 ST3GAL1 SLC17A5 ST6GALNAC4 ST8SIA6 NEU2 ST8SIA5

Set: Sialic acid metabolism
Link: https://reactome.org/PathwayBrowser/#/R-HSA-4085001
